# Stalk cells, Ovary

Organism: Drosophila melanogaster
Source: singleCellBase
Tissue: Ovary

Markers, PMID 32339165 (1):
Atf3

Papers: A single-cell atlas of adult Drosophila ovary identifies transcriptional programs and somatic cell lineage regulating oogenesis
